Organism: Homo sapiens
Source: ChEA3 tissue library, lung
Content: genes co-expressed with the factor in samples of this tissue

Co-expressed genes (300):
MED31, SLC9B1, BHMT, RAD1, ZNF215, ZNF180, AFG2A, ZNF594, APTX, NFS1, CFAP418, PRRT3, TIGAR, GRM6, RNASEH1, RP11-941H19.2, POLR1C, ZNF764, RP11-416L21.1, RP5-1068B5.1, RP11-234N17.1, RPS24P6, OR7E39P, OR7E43P, KCTD9P4,
RPS24P8, TSLIG2, SLC7A13, RP11-758N13.3, FAHD2A, CLDN22, SKP1P1, RP11-244F12.1, CHEK1, PFKFB1, TSLIG1, AC027612.6, GARIN2, PSME3, SPC25, SNRPD1, CDKL5, AC063976.7, LRR1, MRPL52, NDUFS6, EXPH5, QTRT1, PHOSPHO2, ANAPC7,
CCNI2, SNRPF, H2AC10P, EFCAB11, ZNF586, COA8, NOL9, GPN2, TEKT4P2, RMND1, EPHA10, UQCC1, ST7L, PGBD1, SDHAF4, POLM, DUSP11, SNRPG, SCN3B, PIAS1, EXOSC3, PRMT8, PANO1, CAMKMT, LDHBP1,
EMG1, MPLKIP, CCDC142, KHDC1, PTCD3, TAF13, AC145212.1, ZRANB3, UTP11, CNPY4, ZNF470, TOR1A, RP11-124D2.7, KCNH6, KCTD9P2, MAP7D3, COX5B, RP11-849H4.2, THUMPD2, ZYG11A, MECR, RP3-393P12.1, G6PC2, CTC-487M23.8, PMS2P4,
RPL32P3, RP13-383K5.4, MNAT1, MRPL51, AGBL3, GFM1, OR10AE3P, RRP7BP, BTBD18, ATP1B3, CTNNBL1, NDC80, CRYZL1, RP11-109L13.5, TXNL4A, RPL12P10, RPL12P17, CNOT9, METTL1, PFDN2, H4C3, GINS4, DCAF10, RP11-49P4.7, ING1,
ADGRF3, PMS2, AF131216.1, COMMD1, RP11-248J23.5, SSBP1, PDCD7, MTBP, ZCCHC4, TLCD5, DAPL1, DDX52, H2BC15, GID4, MYOZ3, NUP43, CALR3, TRMT11, ZNF786, RCC1, ACTR3B, KRTCAP2, AUNIP, RP11-474G23.1, KICS2,
PDHX, SEPTIN7P9, ZNF90P1, NDUFC2-KCTD14, STKLD1, NOP58, PUS1, FAAP24, SPC24, ABCB9, TATDN1, ZNF613, CTD-2139B15.1, SPAG4, CT62, H2BC13, ATP5F1AP2, TIMM44, RP11-80H18.3, SNRNP27, ABCC11, CEP152, EIF2B4, CAP2, AC005307.3,
ZBTB8B, DDX12P, RAE1, HYLS1, POLR1E, CYP17A1, H3C8, DNAJC2, ZNF576, RPS6KB2, COX7B, PMF1-BGLAP, RBM14-RBM4, PDSS1, DAP3, GS1-309P15.4, RP11-33B1.1, MALSU1, NOL7, TIGD6, HJURP, RP11-234A1.1, EMC4, ACTR3C, OR8B9P,
RNF216P1, NUP35, UFSP1, RBM15, CCDC163, KIF4B, C14orf119, CFAP299, H2AC11, ALG8, HSPBAP1, CDCA3, SLC36A2, H2BC26, NUDT16L1, MRPS23, TOE1, PITX3, MAGOHB, AURKB, TBX6, DFFA, METTL2B, UNCX, AC006486.9,
DDX27, COX7A2, WDR55, NPHS1, H2BC7, PAAF1, RHOXF2B, VAX1, LNP1, CTD-2583A14.10, ZBED8L, TRAPPC5, ITFG2, RP11-96L14.8, GS1-466O4.5, MRPL57, USP9YP17, NIP7, IGLVI-42, AC004987.10, EBPL, ZNF548, RPS15, KLHL35, SLC30A4,
RFC3, RP11-863N1.4, RP1-60G11.1, RAB9AP1, RAB9AP3, RAD51AP1, RP11-485B17.12, RP11-108F14.1, RP11-65E10.1, FAM216A, ELOCP14, ELOCP7, IGLV3-31, RP11-20I23.3, DNAJC24, LLNLF-191E4.2, FLAD1, CTD-2526L21.2, RP11-373F14.1, BPY2DP, RP11-359P18.6, POMP, PNPLA4P1, RP11-32B5.4, RP11-586K12.5,
RP4-655C5.7, TRBV5-2, TSPY16P, MRPS10, RP11-541G7.4, C2orf69P4, CTB-50L17.14, RP11-1437A8.7, RP11-23E10.7, RP11-483E23.10, RP11-564H18.1, RP11-373F14.2, AC010086.5, GNG5P5, RP11-441G8.1, RP11-160K17.1, USP9YP24, TSPY21P, CTB-60B18.22, RP11-1236K1.11, RP11-450H5.3, DLGAP5P1, CH17-184J24.5, AC005042.1, AC006499.9

Transcription factor: ZNF2 (zinc finger protein 2)
